# putrescine binding

Organism: Danio rerio
Source: Gene Ontology annotations
Aspect: molecular function
Evidence codes: IDA direct assay

Binding to putrescine, 1,4-diaminobutane, the polyamine formed by decarboxylation of ornithine and the metabolic precursor of spermidine and spermine.

Genes annotated directly (1):
- taar13c (trace amine associated receptor 13c): enables, IDA PMID:27323929

Identifier: GO:0019810
Parent terms: is a polyamine binding; is a cation binding
